Organism: Homo sapiens
Source: miEAA, NPInter mature

microRNAs (1):
hsa-miR-25-3p

microRNA set: CCDC96
